SK-N-FI
Homo sapiens, Harmonizome dataset COSMIC Cell Line Gene Mutation Profiles

Neuroblastoma cell line; derived in 1979 from a bone marrow metastasis from a 11 year old Caucasian male with poorly differentiated embryonal neuroblastoma. (BRENDA Tissue and Enzyme Source Ontology, BTO_0004218)

Set type: cell line
Association: gene-cell line associations by mutation of gene in cell line
Measurement: gene mutation by data aggregation

Genes (359):
PITPNM3, TRIM55, CCAR1, LTBP4, CCDC27, TSPOAP1, DPP9, KCNA2, ADAT1, CALHM2, NME2, SMCR8, KTN1, FRMD4B, GRWD1, OR8I2, TICAM1, TAS1R3, NUP107, UNC80, ADAMTS14, BMP5, RIMS1, NCOA6, VAV3,
HK1, NMBR, TRPC3, HMGCS2, APOBEC3B, DPY19L1, ZBTB47, CDKL2, VWF, RHPN2, UMOD, SRSF10, MYL1, POLM, ARL3, INPP5B, LRCH4, PRTG, C6, RFC1, DSCAM, AGT, FXR1, ORC4, VNN2,
B4GALNT4, ANKRD20A4P, PRRT2, SHOX2, GPRIN3, XRRA1, AFG3L2, TUBAL3, ICA1L, MED20, PUM3, SV2A, LGMN, ANKRD36, CYP2C8, RAI2, CEMIP, RIPOR3, SRL, DNAH3, ACADL, DLAT, RFNG, NHSL1, APPL2,
INA, SLC2A10, TPI1, FAT3, CHCHD4, ERC1, BCAS3, NTRK3, BRPF3, TRIM49C, APOL1, ERCC2, FZD2, LMO7, PDIA3, ASTE1, COL21A1, HOOK2, SULT1B1, CACNA1S, ARHGAP19, BAG6, PPM1E, KMT2D, GALR1,
OR5P3, PAPPA2, DCHS1, ZNF384, SERPINA4, TBC1D10C, GPATCH11, GAREM2, FBXL13, TBX4, TPCN2, SETD4, BHMT, BLVRB, TFDP2, MAST2, KBTBD3, ENPP6, FSBP, GPR27, PPRC1, MAP3K7, HMCN1, MARS1, MIPOL1,
KIAA1671, CDH23, CDH17, LMTK1, RREB1, XCR1, PSMB9, RIMS2, USF3, LARS1, PLEKHA4, ADCY5, TAF1L, CCDC9, FAM86C1P, CYP3A5, FAM117B, MOXD1, GALNT7, TTN, NAT10, COL5A2, ZNF541, CLASRP, PRUNE2,
FNBP4, TAF1, PARL, CNOT12, ST6GALNAC3, ARHGAP30, P2RY2, PLXNA2, MON2, ROBO4, EIF2AK1, DMBT1, ZNF221, TMEM70, NME1-NME2, SWT1, IQCH, ANKRD13C, GOLGB1, GLB1, TAS2R4, MACROD1, SRD5A3, GFRA1, DCLK3,
ZC3H18, ISL2, RABL6, ARFGEF3, ALPK3, SAMD4B, MMP15, PIDD1, CRYBG2, ASPM, PRAG1, WNK1, MINDY2, SLC7A13, SPRYD3, MUC17, LUZP4, TP53, WBP2, MAPK8IP3, TCN2, ANKS1B, PAPLN, SCML4, AHI1,
OR4C46, RSPO1, HAUS3, NUP210, STRN3, TERB1, CD40, DUOX1, RND1, TSSK2, SQOR, NPR1, SEMG1, CEP295, SMCHD1, MTCL1, TBL2, IFIH1, BBS7, IFNGR1, ZNF780B, RSBN1, WDR90, APBB1, TOMM20L,
EYS, CRAT, ADAMTS3, VCX3A, SGCG, CCDC141, FBXL9P, PINK1, GRIK4, FREM1, GLE1, NOL7, OR4A13P, TRPM7, SLC13A3, PCDHB10, ENTPD3, PROCA1, CES5A, UBE2O, MOGAT2, RNF169, NCOA3, HMBS, CASP1,
EHBP1, MAN2A1, MAP3K5, GPCPD1, MB21D2, VPS13A, RNF17, FCGBP, ADCY10, FSCB, MSLNL, FASTKD1, SYNE1, PLIN4, ARNT2, ECE1, RASGRP1, SLITRK3, AGBL5, THSD7B, ELOVL2, SLC1A6, ZMYM6, ART3, SMU1,
ACBD7, LTF, CFAP58, TET3, SPTBN5, MUC12, COL12A1, NAGS, ITGAD, NCKAP5, CASP4, EIF4E3, CAPN15, NOP2, POTEG, CCHCR1, AIMP2, OR5B2, AVL9, SLC25A13, ERMAP, STX3, LIMCH1, TLE3, ABCC12,
CTTN, HNRNPCL1, OR5B21, NWD1, BDP1, GCC1, GYS1, H1-1, OR4D6, FN1, TACC2, AK9, TTC24, NOTCH2, TFR2, NR1H2, PJA2, NBPF3, SH3BGRL3, EBNA1BP2, LRTM2, DDX12P, IER5L, WDR35, HNRNPC,
FAM131A, ZNF479, MYO18A, PEAR1, MED10, RUVBL1, SEC31B, PLEC, TSPO2, KIF1B, FAM111A, ZNFX1, CYFIP2, HOXC10, NBPF10, SIDT2, SAMSN1, GPR6, IGF2R, NEB, FRAS1, KDM4C, AGBL1, ZNF224, OR2AG1,
EXOG, CFAP44, ANO8, DAW1, RGPD3, THSD7A, RAD51C, MTMR2, TNFRSF10C
